# phenyl-N-tert-butylnitrone

Organism: Homo sapiens
Source: Harmonizome dataset CTD Gene-Chemical Interactions
Set type: chemical
Association: gene-chemical associations by manual literature curation
Measurement: association by literature curation

Genes (10):
- NOS2 (nitric oxide synthase 2)
- C3 (complement C3)
- MAPK1 (mitogen-activated protein kinase 1)
- TNFRSF1A (TNF receptor superfamily member 1A)
- C5 (complement C5)
- SOD2 (superoxide dismutase 2)
- IFNG (interferon gamma)
- GRIN1 (glutamate ionotropic receptor NMDA type subunit 1)
- LHB (luteinizing hormone subunit beta)
- UCP2 (uncoupling protein 2)

Link: http://ctdbase.org/detail.go?type=chem&acc=C029217
